Organism: Homo sapiens
Source: Rat Genome Database Pathway Ontology annotations
Evidence codes: EXP inferred from experiment

Genes annotated directly: EXP from SMPDB (4):
ACE, AGT, AGTR1, REN

Pathway: fosinopril pharmacodynamics pathway
The pathway of fosinopril-target interaction and of the biochemical or physiological responses to drug. The drug is an ACE inhibitor used for the treatment of hypertension. Genetic variations can cause differences in the response of the organism to the drug.
Identifier: PW:0002024
Parent terms: is a ACE inhibitor pharmacodynamics pathway; is a fosinopril drug pathway
